Organism: Homo sapiens
Source: Gene Ontology annotations
Aspect: molecular function
Evidence codes: IBA biological aspect of ancestor; IPI physical interaction; ISS sequence or structural similarity

Genes annotated directly (5):
- ADRA2C (adrenoceptor alpha 2C): enables, IPI with ADRA2A PMID:16605244
- ADRB1 (adrenoceptor beta 1): enables, IPI with UniProtKB:P18871 PMID:12529373
- APLP1 (amyloid beta precursor like protein 1): enables, IPI with ADRA2A PMID:16531006; IBA
- GRK2 (G protein-coupled receptor kinase 2): enables, ISS
- UCHL1 (ubiquitin C-terminal hydrolase L1): enables, IPI with ADRA2A PMID:19477270

GO term: alpha-2A adrenergic receptor binding
Binding to an alpha-2A adrenergic receptor.
Identifier: GO:0031694
Parent terms: is a adrenergic receptor binding
